Gene set: Oculo-Dento-Digital Syndrome
Species: Homo sapiens
Database: Harmonizome dataset DisGeNET Gene-Disease Associations
Link: https://www.disgenet.org/browser/0/1/0/C0812437
Set type: disease
Association: gene-disease associations curated from genetic association studies
Measurement: genetic association by data aggregation from genome-wide association and other genetic association studies

Genes (12):
- ADRA1D (adrenoceptor alpha 1D)
- BMP2 (bone morphogenetic protein 2)
- CYP1B1 (cytochrome P450 family 1 subfamily B member 1)
- EYA4 (EYA transcriptional coactivator and phosphatase 4)
- GJA1 (gap junction protein alpha 1)
- MMRN1 (multimerin 1)
- PLIN1 (perilipin 1)
- PLXNA2 (plexin A2)
- PTCH1 (patched 1)
- PTCH2 (patched 2)
- SUFU (SUFU negative regulator of hedgehog signaling)
- TWIST2 (twist family bHLH transcription factor 2)
